Organism: Homo sapiens
Source: Harmonizome dataset GO Biological Process Annotations
Set type: biological process
Association: gene-biological process associations from curated gene annotations
Measurement: association by literature curation

Genes (67):
ACADVL, ADD1, ARFGAP1, ASNS, ATF3, ATF4, ATF6, ATP6V0D1, BAK1, BAX, CALR, CCL2, CTDSP2, CUL7, CXCL8, CXXC1, DAB2IP, DCTN1, DDIT3, DDX11, DNAJB11, DNAJB9, DNAJC3, EDEM1, EIF2AK3,
EIF2S1, ERN1, EXTL3, FKBP14, GFPT1, GOSR2, GSK3A, HDGF, HERPUD1, HSP90B1, HSPA5, HYOU1, IGFBP1, KDELR3, KLHDC3, LMNA, MBTPS1, MBTPS2, MYDGF, PARP16, PDIA5, PDIA6, PPP2R5B, PREB, PTPN1,
SEC31A, SERP1, SHC1, SRPRA, SRPRB, SSR1, SYVN1, TATDN2, TLN1, TPP1, TSPYL2, VAPB, WFS1, WIPI1, XBP1, YIF1A, ZBTB17

Set: activation of signaling protein activity involved in unfolded protein response
The conversion of a specific protein, possessing protein kinase and endoribonuclease activities, to an active form as a result of signaling via the unfolded protein response. (Gene Ontology, GO_0006987)
Link: http://amigo.geneontology.org/amigo/term/GO:0006987
